Organism: Homo sapiens
Source: Gene Ontology annotations
Aspect: biological process
Evidence codes: IMP mutant phenotype

Genes annotated directly (2):
- DDX11 (DEAD/H-box helicase 11): involved in, IMP PMID:23797032
- TIMELESS (timeless circadian regulator): involved in, IMP PMID:23797032

GO term: cellular response to bleomycin
Any process that results in a change in state or activity of a cell (in terms of movement, secretion, enzyme production, gene expression, etc.) as a result of a bleomycin stimulus.
Identifier: GO:1904976
Parent terms: is a cellular response to nitrogen compound; is a cellular response to oxygen-containing compound; is a response to bleomycin
